tnfrsf6b
Homo sapiens, Harmonizome dataset GeneRIF Biological Term Annotations

tumor necrosis factor receptor superfamily, member 6b, decoy. This gene belongs to the tumor necrosis factor receptor superfamily. The encoded protein is postulated to play a regulatory role in suppressing FasL- and LIGHT-mediated cell death. It acts as a decoy receptor that competes with death receptors for ligand binding. Over-expression of this gene has been noted in gastrointestinal tract tumors. Read-through transcription into this gene from the neighboring upstream gene, which encodes regulator of telomere elongation helicase 1 (RTEL1), generates a non-coding transcript. [provided by RefSeq, Feb 2011] (NCBI Entrez Gene Database, 8771)

Set type: biological term
Association: gene-biological term associations from literature-supported statements describing functions of genes
Measurement: association by literature curation

Genes (5):
- IL5RA (interleukin 5 receptor subunit alpha)
- IRGM (immunity related GTPase M)
- PSMG1 (proteasome assembly chaperone 1)
- TLR4 (toll like receptor 4)
- TNFRSF6B (TNF receptor superfamily member 6b)
